# phloem or xylem histogenesis

Organism: Mus musculus
Source: Gene Ontology annotations
Aspect: biological process
Evidence codes: IMP mutant phenotype

The process whose specific outcome is the progression of phloem and/or xylem over time, from formation to the mature structure. An example of this process is found in Arabidopsis thaliana.

Genes annotated directly (2):
- Dram2 (DNA-damage regulated autophagy modulator 2): acts upstream of or within, IMP PMID:37691820
- Kcnj8 (potassium inwardly-rectifying channel, subfamily J, member 8): acts upstream of or within, IMP PMID:24914196

Identifier: GO:0010087
Synonyms: vascular tissue histogenesis
Parent terms: is a plant gross anatomical part developmental process
